# phytochromobilin:ferredoxin oxidoreductase activity

Organism: Arabidopsis thaliana
Source: Gene Ontology annotations
Aspect: molecular function
Evidence codes: IDA direct assay; IEA electronic annotation

Catalysis of the reaction: (3Z)-phytochromobilin + oxidized ferredoxin = biliverdin IXa + reduced ferredoxin.

Genes annotated directly (1):
- HY2 (phytochromobilin:ferredoxin oxidoreductase, chloroplast / phytochromobilin synthase (HY2)): enables, IDA PMID:11226195; IEA

Identifier: GO:0050619
Parent terms: is a oxidoreductase activity, acting on the CH-CH group of donors, iron-sulfur protein as acceptor
